# Ionotropic receptors (IR)

Organism: Drosophila melanogaster
Source: FlyBase gene groups

Antennal ionotropic co-receptors (IR-COR) (4):
Ir93a, Ir76b, Ir25a, Ir8a

Antennal ionotropic receptors (IR-ANT) (14):
Ir75d, Ir40a, Ir21a, Ir75b, Ir84a, Ir75a, Ir92a, Ir31a, Ir41a, Ir64a, Ir68a, Ir75c, Ir76a, Ir60a

Divergent ionotropic receptors (IR-DIV) (42):
Ir100a, Ir10a, Ir11a, Ir20a, Ir47a, Ir48b, Ir48c, Ir51b, Ir52a, Ir52b, Ir52c, Ir52d, Ir54a, Ir56a, Ir56b, Ir56c, Ir56d, Ir60b, Ir60d, Ir60e, Ir62a, Ir67a, Ir67b, Ir67c, Ir68b,
Ir7a, Ir7b, Ir7c, Ir7d, Ir7e, Ir7f, Ir7g, Ir85a, Ir87a, Ir94a, Ir94b, Ir94c, Ir94d, Ir94e, Ir94f, Ir94g, Ir94h

Identifier: FBgg0000148
Parent terms: subgroup of Ionotropic glutamate receptor superfamily (IGLURS)
Child terms with annotated genes: Antennal ionotropic co-receptors (IR-COR) (4); Antennal ionotropic receptors (IR-ANT) (14); Divergent ionotropic receptors (IR-DIV) (42)
